# outer dynein arm assembly

Organism: Bos taurus
Source: Gene Ontology annotations
Aspect: biological process
Evidence codes: IBA biological aspect of ancestor; IDA direct assay; IEA electronic annotation; ISS sequence or structural similarity

The aggregation, arrangement and bonding together of a set of components to form an axonemal dynein outer arm, an outer arm structure present on the outer doublet microtubules of ciliary and flagellar axonemes.

Genes annotated directly (13):
- ODAD1 (outer dynein arm docking complex subunit 1): involved in, IDA PMID:34715025; IBA
- DNAAF11 (dynein axonemal assembly factor 11): acts upstream of or within, ISS | involved in, IBA; IEA
- DNAAF8 (dynein axonemal assembly factor 8): involved in, ISS
- DAW1 (dynein assembly factor with WD repeats 1): acts upstream of positive effect, ISS
- DNAAF1 (dynein axonemal assembly factor 1): involved in, IEA
- DNAAF5 (dynein axonemal assembly factor 5): involved in, IBA; IEA
- ODAD4 (outer dynein arm docking complex subunit 4): involved in, IDA PMID:34715025; IEA
- ODAD3 (outer dynein arm docking complex subunit 3): involved in, IDA PMID:34715025; IEA; ISS; IBA
- CLXN (calaxin): involved in, IDA PMID:34715025
- DNAAF6 (dynein axonemal assembly factor 6): involved in, IEA
- DNAAF4 (dynein axonemal assembly factor 4): involved in, IEA
- ODAD2 (outer dynein arm docking complex subunit 2): involved in, IDA PMID:34715025; IEA
- ZMYND10 (zinc finger MYND-type containing 10): involved in, IBA; IEA

Genes annotated directly: involved in, IBA (5):
CCDC63, DNAI1, DNAI2, DNAL1, LRRC61

Identifier: GO:0036158
Synonyms: ODA assembly
Parent terms: is a axonemal dynein complex assembly
